Organism: Homo sapiens
Source: Enrichr library Rummagene signatures
Set type: gene sets mined from supplementary tables of open-access papers
Resource: https://rummagene.com/

Labelled down (36):
- ACAA2 (acetyl-CoA acyltransferase 2)
- ACOT1 (acyl-CoA thioesterase 1)
- ACOT2 (acyl-CoA thioesterase 2)
- ADH1A (alcohol dehydrogenase 1A (class I), alpha polypeptide)
- ADH1B (alcohol dehydrogenase 1B (class I), beta polypeptide)
- ADH1C (alcohol dehydrogenase 1C (class I), gamma polypeptide)
- C3 (complement C3)
- CENPE (centromere protein E)
- COL1A1 (collagen type I alpha 1 chain)
- CTSC (cathepsin C)
- CTSS (cathepsin S)
- DHRS7B (dehydrogenase/reductase 7B)
- EHD2 (EH domain containing 2)
- EMILIN1 (elastin microfibril interfacer 1)
- F13A1 (coagulation factor XIII A chain)
- FBP1 (fructose-bisphosphatase 1)
- GBP1 (guanylate binding protein 1)
- GBP2 (guanylate binding protein 2)
- GBP3 (guanylate binding protein 3)
- GLRX (glutaredoxin)
- GNG2 (G protein subunit gamma 2)
- HLA-DQA1 (major histocompatibility complex, class II, DQ alpha 1)
- HLA-DQA2 (major histocompatibility complex, class II, DQ alpha 2)
- HLA-DRA (major histocompatibility complex, class II, DR alpha)
- JCHAIN (joining chain of multimeric IgA and IgM)
- KNG1 (kininogen 1)
- LIPA (lipase A, lysosomal acid type)
- NDUFS4 (NADH:ubiquinone oxidoreductase subunit S4)
- SAMHD1 (SAM and HD domain containing deoxynucleoside triphosphate triphosphohydrolase 1)
- TAP2 (transporter 2, ATP binding cassette subfamily B member)
- TBXAS1 (thromboxane A synthase 1)
- TGM2 (transglutaminase 2)
- TPSAB1 (tryptase alpha/beta 1)
- TPSB2 (tryptase beta 2)
- TXNDC5 (thioredoxin domain containing 5)
- VIM (vimentin)

Gene list: PMC8393456-12943 2021 1403 MOESM3 ESM.xlsx-Down-regulated proteins-Unnamed 1
Study: PMC8393456
